# mmu-miR-6417

Organism: Mus musculus
Source: DIANA-TarBase v9

Targets supported by HITS-CLIP (2):
- Papola (poly (A) polymerase alpha)
- Ptk7 (PTK7 protein tyrosine kinase 7)
